Disease: atrial heart septal defect 2
Species: Homo sapiens
Database: Alliance of Genome Resources disease annotations
Description: An atrial heart septal defect type 2 that has material basis in heterozygous mutation in the GATA4 gene on chromosome 8p23.
Identifier: DOID:0110107
Synonyms: ASD2; Atrial Septal Defect 2
Parent terms: is a autosomal dominant disease; is a atrial heart septal defect
Evidence codes: IAGP association of genotype and phenotype; IEA electronic annotation

Associated genes (1):
- GATA4 (GATA binding protein 4): implicated via orthology, IEA based on Gata4 (Mmu) | implicated, IAGP
